Set: HLF_LIVER
Species: Homo sapiens
Database: Harmonizome dataset CCLE Cell Line Proteomics
Description: Hepatocellular Carcinoma cell line (Cancer Cell Line Encyclopedia)
Link: https://depmap.org/portal/cell_line/HLF_LIVER
Set type: cell line
Association: gene-cell line associations by differential expression of genes across cell lines
Measurement: protein expression by mass spectrometry

Genes (300):
CEPT1, ZSWIM8, SRCIN1, KRT12, DNAJC24, SPICE1, GTSE1, SSNA1, CNTROB, ITIH3, MBTPS1, FOXA1, DTNBP1, HCRTR1, TRERF1, SOX10, FKBP8, DENND1A, SELENOH, KCTD10, MRPL54, RPP21, LTBP2, EDEM1, UVSSA,
SP4, SRD5A3, TNIP1, RAB5C, MSLN, TANK, AK1, NAA38, KHSRP, MRPL41, ACSL6, DSTN, RRAGB, KAT6A, ZKSCAN4, SMCR8, MED26, FRA10AC1, PHYKPL, SLC9A6, RING1, PDE3B, FLOT2, ATP6V0C, NOSIP,
TRIM25, NUCKS1, POFUT1, SLIT2, SLC19A1, LARP4B, NCBP2, SLC5A6, UQCRH, LZTS2, CCDC120, UBASH3A, OGDH, BSCL2, UBE2E2, SIRAL2, ACTR3B, AMOTL1, MYO18A, SON, RPS11, CBFA2T2, SGTB, GLB1L2, IK,
AP2M1, TPP2, RBM26, B4GALT4, SMYD4, NOL3, RPP25, MBTD1, PITX3, TARS2, PSMD14, GPATCH2, NEK1, CRABP2, DPM3, EXOSC6, ABHD6, NSUN5, DYNLT1, GRHL1, PAAF1, PGM2, CBX5, TUBGCP5, PPAT,
CPQ, MANF, STOML2, AFF1, STAT3, ADAT2, GPR108, RTN2, MRPS31, TRADD, CEP57, UBE2D2, ARHGEF11, WEE1, SLCO4A1, TUBA4A, SLC35E1, PPID, CFAP100, TYW3, CPE, ARL5B, EXOSC5, GMPS, NEIL2,
B4GALT5, LMAN2L, SEPTIN5, RAN, MCCC2, SLC25A33, SDR39U1, TXNRD2, SLC35F6, TIMM10, MRPL20, FANCA, ACTMAP, NSUN2, USP1, PDLIM1, ZNF460, RAB17, TFPI2, SATB1, TRAPPC10, GPI, PGM1, TEAD4, AIP,
ST6GAL1, TGFBI, SULT2B1, POLR1E, CLCC1, TEPSIN, MARCKSL1, RASSF7, ZNF185, EPDR1, CDCA7, DDX3Y, ADD2, GNL3, NUDT1, MTHFD1L, STAT5B, G6PC3, EIF2D, FRMPD3, COX7A2, AGPS, NDRG1, NIPSNAP3A, COG5,
SNRPB, CROT, ST3GAL4, NCK1, TARS1, COQ3, TSG101, CLIC1, SCPEP1, NFKBIE, PPL, NCKAP1, ANPEP, RUVBL1, STK11IP, ECHDC3, SNX7, DNAJB9, CUX1, PSMG4, FEM1B, BET1, SLC25A44, UQCRFS1, ANAPC5,
DIS3, NBEAL1, EHBP1, SNAPC4, USP15, BGN, SEZ6L2, C4A, NDUFAB1, GARS1, PLIN3, ZNF618, TRPC1, CSTF3, MYH7B, RCE1, CES1, GLRX3, DHRS13, IFRD1, ALDH3B1, NFIB, IKBKG, POLR2H, DENND11,
PRDX3, ZNF503, ITPR3, GPC6, CNTN1, SRSF7, SET, POP5, JADE2, EREG, MRPL42, SP110, DCAF7, PINX1, RNF2, BTD, MLEC, RIN2, RNF170, NDUFB9, GNL2, TIMM9, MRPL47, PAPSS1, RPS13,
RBM27, CAPRIN1, PICALM, PUF60, PIN4, RAB13, ATF7, CFAP418, B3GNT2, GFOD1, ITGA7, BLOC1S1, ZC3H7A, CAPN7, BCORL1, RPUSD4, GGCT, CKAP2, ZNF177, DBNL, PYGO2, POLB, SMDT1, E2F4, STAMBPL1,
ANAPC7, MYL12A, EDEM2, ITGA6, PRKD1, PDHX, NAGPA, TRIM29, MICOS13, RCOR3, TCF12, TMED5, DOP1B, EPHA1, TCF20, MRPL44, RILPL1, TMEM14C, CYBC1, SLC39A1, AKAP8L, CUTA, TRAFD1, MPHOSPH10, TRIOBP
